# alpha-1,4-glucosidase activity (GO:0004558)

Organism: Mus musculus
Source: miEAA, GO Annotations indirect mature

microRNAs (13):
- mmu-miR-804
- mmu-miR-665-3p
- mmu-miR-10a-5p
- mmu-miR-10b-5p
- mmu-miR-3064-3p
- mmu-miR-339-5p
- mmu-miR-3109-3p
- mmu-miR-3075-5p
- mmu-miR-706
- mmu-miR-3089-5p
- mmu-miR-5135
- mmu-miR-1199-5p
- mmu-miR-1195
